Organism: Rattus norvegicus
Source: Gene Ontology annotations
Aspect: molecular function
Evidence codes: EXP inferred from experiment; IEA electronic annotation; ISO sequence orthology; ISS sequence or structural similarity

Genes annotated directly (8):
- Pola1: enables, EXP PMID:10541966; IEA; ISO
- Polb: enables, IEA; ISS
- Pold1: enables, ISS; IEA; ISO
- Pole: enables, IEA
- Polg: enables, ISS; IEA; ISO
- Poll: enables, IEA; ISS; ISO
- Polm: enables, IEA
- Rev1: enables, IEA

Genes annotated directly: enables, IEA; ISO (4):
Haus3, Dntt, Poln, Tert

Genes annotated directly: enables, ISO (6):
Polq, Polk, Rev3l, Primpol, Poli, Polh

Further genes annotated to more specific terms (12):
AABR07027267.1, AABR07043115.1, Dkc1, Pola2, Pold3, Pold4, Polg2, Ptges3, Tep1, Terc, Terf1, Terf2

GO term: DNA polymerase activity
Catalysis of the reaction: a 2'-deoxyribonucleoside 5'-triphosphate + DNA(n) = diphosphate + DNA(n+1).
Identifier: GO:0034061
Parent terms: is a nucleotidyltransferase activity; is a catalytic activity, acting on DNA
Child terms with annotated genes: DNA-directed DNA polymerase activity (22); DNA nucleotidylexotransferase activity (1); RNA-directed DNA polymerase activity (10)
